GO term: small intestine smooth muscle contraction
Species: Canis lupus familiaris
Database: Gene Ontology annotations
Description: A process in which force is generated within smooth muscle tissue, resulting in a change in muscle geometry in the intestine between the stomach and the large intestine.
Identifier: GO:1990770
Parent terms: is a smooth muscle contraction; part of intestine smooth muscle contraction
Aspect: biological process
Evidence codes: IEA electronic annotation

Genes annotated directly (1):
- SCN11A (sodium voltage-gated channel alpha subunit 11): involved in, IEA
